Organism: Mus musculus
Source: miEAA, KEGG mature

microRNAs (49):
mmu-let-7b-5p, mmu-miR-101a-3p, mmu-miR-105, mmu-miR-122-5p, mmu-miR-124-3p, mmu-miR-129-1-3p, mmu-miR-129-2-3p, mmu-miR-129-5p, mmu-miR-150-5p, mmu-miR-181b-1-3p, mmu-miR-1896, mmu-miR-1960, mmu-miR-1971, mmu-miR-1981-5p, mmu-miR-26b-5p, mmu-miR-291a-3p, mmu-miR-294-3p, mmu-miR-295-3p, mmu-miR-302a-3p, mmu-miR-302b-3p, mmu-miR-302d-3p, mmu-miR-3059-5p, mmu-miR-3064-5p, mmu-miR-3067-5p, mmu-miR-3071-5p,
mmu-miR-3082-5p, mmu-miR-3085-3p, mmu-miR-3087-3p, mmu-miR-3097-3p, mmu-miR-3105-3p, mmu-miR-3105-5p, mmu-miR-3110-5p, mmu-miR-3470b, mmu-miR-3473c, mmu-miR-3473d, mmu-miR-370-3p, mmu-miR-374c-5p, mmu-miR-3969, mmu-miR-5046, mmu-miR-509-5p, mmu-miR-511-5p, mmu-miR-5125, mmu-miR-5127, mmu-miR-665-3p, mmu-miR-674-5p, mmu-miR-694, mmu-miR-717, mmu-miR-741-3p, mmu-miR-9-5p

microRNA set: Arachidonic acid metabolism
